Organism: Homo sapiens
Source: Harmonizome dataset GO Biological Process Annotations 2025
Set type: biological process
Association: gene-biological process associations from curated gene annotations
Measurement: association by literature curation

Genes (24):
ACAA1, CRYZ, CYP1A2, CYP2A6, CYP2B6, CYP2C19, CYP2C8, CYP2C9, CYP2D7, CYP3A4, CYP3A5, GSTM1, GSTM2, GSTM3, GSTM4, GSTO1, LOC107987479, NANOS1, NR1I2, NUDT15, PRKCE, TPMT, UGT1A10, UGT1A7

Gene set: xenobiotic catabolic process
The chemical reactions and pathways resulting in the breakdown of a xenobiotic compound, a compound foreign to living organisms. Used of chemical compounds, e.g. a xenobiotic chemical, such as a pesticide. (Gene Ontology, GO_0042178)
Link: http://amigo.geneontology.org/amigo/term/GO:0042178
